very long-chain fatty acid metabolic process
Saccharomyces cerevisiae S288C, Gene Ontology annotations

The chemical reactions and pathways involving a very long-chain fatty acid. A very long-chain fatty acid has an aliphatic tail containing more than 22 carbons.

Identifier: GO:0000038
Synonyms: very long chain fatty acid metabolic process; very-long-chain fatty acid metabolic process; very-long-chain fatty acid metabolism
Parent terms: is a fatty acid metabolic process
Child terms with annotated genes: very long-chain fatty acid catabolic process (3); very long-chain fatty acid biosynthetic process (7)
Aspect: biological process
Evidence codes: IMP mutant phenotype

Genes annotated directly (3):
- FAT1 (long-chain fatty acid transporter FAT1): involved in, IMP PMID:9660783; IMP PMID:9988704
- SCS7 (fatty acid alpha-hydroxylase): involved in, IMP PMID:9353282
- TSC13 (trans-2-enoyl-CoA reductase (NADPH) TSC13): involved in, IMP PMID:11113186

Further genes annotated to more specific terms (9):
- ACB1 (long-chain fatty acid transporter ACB1)
- ELO1 (fatty acid elongase ELO1)
- ELO2 (fatty acid elongase ELO2)
- ELO3 (fatty acid elongase ELO3)
- FAA2 (medium-chain fatty acid-CoA ligase FAA2)
- IFA38 (ketoreductase)
- PHS1 (enoyl-CoA hydratase PHS1)
- PXA1 (ATP-binding cassette long-chain fatty acid transporter PXA1)
- PXA2 (ATP-binding cassette long-chain fatty acid transporter PXA2)
